H3K27ac_Mobilized CD34 Primary Cells (part 2 of 2)
Homo sapiens, Harmonizome dataset Roadmap Epigenomics Histone Modification Site Profiles

Set type: histone modification site profile
Association: gene-histone modification site profile associations by modification of histone near gene in cell or tissue
Measurement: histone DNA-binding by ChIP-seq

Genes, continued:
MSH6, MSL1, MSMO1, MSTO1, MT1X, MTAP, MTBP, MTCH1, MTCH2, MTCP1, MTERF1, MTERF2, MTERF4, MTF1, MTFMT, MTFR1L, MTFR2, MTHFD2L, MTHFSD, MTIF2, MTMR10, MTMR12, MTMR14, MTMR2, MTMR4,
MTMR9, MTNAP1, MTRES1, MTRF1, MTRF1L, MTRR, MTVR2, MTX1, MTX2, MUL1, MUM1, MUTYH, MVB12A, MVB12B, MVD, MVK, MX1, MX2, MXD3, MXD4, MYBBP1A, MYCBP, MYD88, MYG1, MYH7B,
MYL12A, MYL6B, MYLK-AS1, MYO18B, MYO1D, MYO5A, MYO6, MYO9A, MYPOP, MYSM1, MZT1, MZT2A, MZT2B, N4BP1, N4BP2, N4BP2L1, NAA10, NAA15, NAA20, NAA25, NAA30, NAA38, NAA40, NAA50, NAA60,
NAA80, NAB1, NADK, NAE1, NAMPT, NANP, NANS, NAP1L2, NAP1L3, NAP1L5, NAPA, NAPEPLD, NAPG, NARF, NARS2, NAT10, NAT14, NAT9, NAXE, NBAS, NBPF3, NBR1, NBR2, NCAPD2, NCAPD3,
NCAPG2, NCAPH, NCAPH2, NCBP1, NCBP2, NCBP3, NCDN, NCEH1, NCF2, NCKAP5L, NCKIPSD, NCOA3, NCOA5, NCOR1, NCOR2, NCR1, NCSTN, NDC80, NDRG1, NDUFA1, NDUFA11, NDUFA2, NDUFA3, NDUFA5, NDUFA6,
NDUFA7, NDUFA8, NDUFA9, NDUFAB1, NDUFAF1, NDUFAF2, NDUFAF4, NDUFAF6, NDUFAF7, NDUFAF8, NDUFB1, NDUFB11, NDUFB2, NDUFB3, NDUFB4, NDUFB5, NDUFB7, NDUFB9, NDUFS1, NDUFS3, NDUFS4, NDUFS5, NDUFS7, NDUFS8, NECAP1,
NECTIN2, NEDD1, NEDD4L, NEGR1, NEIL2, NEK1, NEK11, NEK2, NEK4, NEK9, NELFA, NELFB, NELFCD, NEMP1, NENF, NEU1, NEU3, NEURL2, NEURL4, NF1, NFAT5, NFATC2IP, NFE2, NFIA, NFKB1,
NFKBIB, NFRKB, NFS1, NFU1, NFXL1, NFYA, NGDN, NGLY1, NGRN, NHEJ1, NHERF1, NHSL3, NIBAN3, NICN1, NIF3L1, NIN, NINJ1, NIPA1, NIPAL2, NIPSNAP3A, NIPSNAP3B, NIT2, NKAP, NKAPD1, NKG7,
NKRF, NLK, NLN, NLRP1, NLRP12, NLRX1, NMB, NME1, NME1-NME2, NME3, NME4, NME6, NME7, NMNAT1, NMNAT3, NMRAL1, NMRAL2P, NMRK1, NMT1, NNMT, NNT, NOC3L, NOC4L, NOCT, NOD1,
NOL10, NOL3, NOL6, NOL7, NOL8, NOP14, NOP14-AS1, NOP2, NOPCHAP1, NOSIP, NOTCH1, NPC1, NPC2, NPHP1, NPHP4, NPM3, NPRL2, NPRL3, NPTN, NQO1, NQO2, NR0B2, NR1H2, NR1H3, NR2C2AP,
NR2F2, NR3C2, NRDC, NRM, NSA2, NSFL1C, NSMCE1, NSMCE2, NSMCE3, NSMCE4A, NSMF, NSRP1, NSUN3, NSUN7, NT5DC1, NTAN1, NTAQ1, NTHL1, NTPCR, NUBP1, NUBPL, NUCB1, NUCLEOLIN, NUDC, NUDCD1,
NUDCD3, NUDT1, NUDT12, NUDT15, NUDT16, NUDT16L1, NUDT17, NUDT18, NUDT19, NUDT2, NUDT21, NUDT22, NUDT3, NUDT5, NUDT6, NUDT8, NUDT9, NUF2, NUFIP1, NUMA1, NUMBL, NUP107, NUP133, NUP160, NUP188,
NUP210, NUP35, NUP85, NUP93, NUS1, NXF1, NXT1, OAS2, OAS3, OASL, OAZ3, OBI1, OBSL1, ODAD2, ODAD4, ODF2, ODF2L, ODR4, OGDH, OGFOD1, OGFRL1, OGG1, OLA1, OPA1, OPTN,
OR8G2P, ORC1, ORC3, ORC4, ORC5, ORC6, ORMDL1, OS9, OSBP, OSBPL11, OSBPL1A, OSBPL2, OSBPL6, OSBPL8, OSCP1, OSER1, OSGEPL1, OSGIN1, OSGIN2, OST4, OSTC, OSTF1, OSTM1, OTUD1, OTUD6B,
OTULIN, OVCA2, OXA1L, OXLD1, OXNAD1, OXR1, OXSM, OXSR1, OXT, P2RY1, P2RY10, P2RY12, P2RY13, P3H1, P4HA2, PAAF1, PABIR1, PABIR3, PACC1, PACRGL, PACS1, PACS2, PAF1, PAFAH1B3, PAICS,
PAIP2B, PAK1, PAK1IP1, PALB2, PALS1, PAM16, PAN2, PANX1, PAPSS1, PAQR3, PAQR8, PARD3B, PARG, PARP10, PARP16, PARP3, PARP6, PARPBP, PARS2, PARVG, PASK, PATJ, PAXBP1, PAXIP1, PBDC1,
PBK, PBLD, PBX2, PBX3, PCED1A, PCED1B, PCGF1, PCGF5, PCGF6, PCIF1, PCK2, PCMTD1, PCNP, PCNX4, PCOTH, PCSK4, PCSK7, PCTP, PCYT1A, PDAP1, PDCD2L, PDCD5, PDCD6, PDCD6IP, PDCD7,
PDCL3, PDE7B, PDF, PDGFC, PDHA1, PDHB, PDHX, PDIA4, PDK1, PDK3, PDLIM5, PDP1, PDSS1, PDSS2, PDXDC1, PDXDC2P-NPIPB14P, PDZD11, PEA15, PEAK1, PEAR1, PELI2, PELI3, PEMT, PER2, PET100,
PET117, PEX1, PEX10, PEX11A, PEX11G, PEX16, PEX26, PEX3, PEX5, PEX6, PEX7, PFDN1, PFDN5, PFKFB3, PFKM, PFN4, PGAM5, PGAP1, PGAP3, PGAP4, PGAP6, PGBD1, PGBD2, PGBD4, PGGT1B,
PGLS, PGM2, PGM2L1, PGM3, PGP, PGRMC2, PGS1, PHAF1, PHB1, PHB2, PHC1, PHF10, PHF14, PHF19, PHF20, PHF20L1, PHF5A, PHIP, PHKB, PHKG2, PHLDA1, PHOSPHO2, PHOSPHO2-KLHL23, PHPT1, PHTF1,
PHTF2, PHYKPL, PI4KA, PIAS2, PIAS3, PIAS4, PIBF1, PICK1, PIGA, PIGC, PIGF, PIGG, PIGK, PIGN, PIGP, PIGQ, PIGS, PIGT, PIGU, PIGW, PIGX, PIGY, PIGZ, PIH1D2, PIK3C3,
PIK3CA, PIK3CG, PIK3R3, PILRB, PIM2, PINK1, PINX1, PIP4P1, PIP5K1B, PIR, PITHD1, PITPNA, PITPNB, PITPNC1, PITRM1, PJA1, PJA2, PKIA, PKIB, PKIG, PKMYT1, PKN2, PKNOX1, PKP2, PKP3,
PLA2G12A, PLA2G4C, PLAAT4, PLAG1, PLBD1, PLCB4, PLCG2, PLCXD1, PLCXD2, PLD1, PLD3, PLEKHA8P1, PLEKHJ1, PLEKHM1P1, PLEKHM2, PLGRKT, PLIN2, PLIN3, PLK2, PLK4, PLPBP, PLRG1, PLS1, PLSCR4, PM20D2,
PMEL, PMM1, PMM2, PMS2, PMS2P1, PMS2P4, PNISR, PNKD, PNO1, PNPO, PNPT1, POC1A, POC5, PODNL1, POFUT2, POFUT4, POLA2, POLD2, POLD4, POLDIP2, POLG, POLH, POLI, POLK, POLL,
POLM, POLQ, POLR1C, POLR1E, POLR1F, POLR1G, POLR1H, POLR2B, POLR2F, POLR2H, POLR2J3, POLR2J4, POLR2K, POLR2L, POLR2M, POLR3A, POLR3B, POLR3C, POLR3D, POLR3E, POLR3F, POLR3G, POLR3H, POLR3K, POLRMT,
POM121, POM121C, POMK, POMP, POMT2, POMZP3, PON2, POP1, POP4, POP5, POP7, POR, PORCN, PPA1, PPARA, PPAT, PPCS, PPDPF, PPFIBP1, PPFIBP2, PPIB, PPID, PPIE, PPIEL, PPIH,
PPIL1, PPIL2, PPIL3, PPIL6, PPM1D, PPM1G, PPM1M, PPME1, PPP1CB, PPP1CC, PPP1R12C, PPP1R13L, PPP1R16B, PPP1R21, PPP1R7, PPP2R1B, PPP2R3B, PPP2R3C, PPP2R5B, PPP2R5E, PPP3R1, PPP4R1, PPP4R3B, PPP5C, PPP6R2,
PPRC1, PPWD1, PQBP1, PRAME, PRC1, PRCC, PRCP, PRDM10, PRDM10-DT, PRDX3, PRDX4, PRDX5, PRDX6, PRELID2, PREP, PREPL, PRH1-PRR4, PRIM2, PRKAA1, PRKAB1, PRKAB2, PRKACB, PRKAG1, PRKAR2A, PRKCI,
PRKCQ, PRKCSH, PRKDC, PRKN, PRKRIP1, PRKX, PRMT2, PRMT3, PRMT5, PRMT7, PRMT9, PRNP, PROCA1, PROSER1, PROSER2, PRPF18, PRPF3, PRPF31, PRPF38A, PRPF39, PRPF40A, PRPF40B, PRPF6, PRPF8, PRPS1,
PRPS2, PRPSAP1, PRPSAP2, PRR14, PRRG4, PRSS27, PSAP, PSIP1, PSMA2, PSMA4, PSMA5, PSMA7, PSMB10, PSMB3, PSMB6, PSMB7, PSMC1, PSMC3IP, PSMC4, PSMC6, PSMD11, PSMD13, PSMD14, PSMD2, PSMD4,
PSMD5, PSMD9, PSME2, PSMG1, PSMG3, PSRC1, PSTK, PSTPIP1, PTCD2, PTCD3, PTDSS1, PTENP1, PTER, PTGDR2, PTGER2, PTGR2, PTGR3, PTGS1, PTGS2, PTK2, PTK2B, PTOV1, PTPDC1, PTPMT1, PTPN12,
PTPN13, PTPN23, PTPRM, PTRH1, PTRHD1, PTS, PUDP, PUM3, PUS1, PUS10, PUS3, PUS7L, PVRIG, PWP1, PWWP2A, PWWP2B, PXT1, PXYLP1, PYCARD, PYGB, PYGL, PYM1, PYROXD1, QNG1, QPCTL,
QPRT, QRICH1, QRSL1, QSOX1, QTRT1, QTRT2, R3HCC1, R3HDM1, R3HDM2, R3HDM4, RAB11B, RAB11FIP1, RAB11FIP2, RAB13, RAB18, RAB1B, RAB20, RAB24, RAB27A, RAB27B, RAB28, RAB2B, RAB33B, RAB38, RAB39B,
RAB3GAP1, RAB3GAP2, RAB3IP, RAB40C, RAB4B, RAB4B-EGLN2, RAB5A, RAB6A, RAB9A, RABEPK, RABGAP1, RABGAP1L, RABGEF1, RABGGTA, RABIF, RABL2A, RABL3, RAC1, RACK1, RAD1, RAD17, RAD50, RAD51, RAD51AP1, RAD52,
RAD54B, RAD54L, RAD54L2, RAD9A, RAI14, RALA, RALB, RALGAPA2, RALGAPB, RAMAC, RANBP10, RANBP2, RANBP6, RANBP9, RANGAP1, RANGRF, RAP1GAP, RAP2B, RAPGEF3, RARS1, RARS2, RASA1, RASA2, RASSF3, RASSF7,
RB1, RB1CC1, RBAK, RBAK-RBAKDN, RBBP4, RBBP5, RBBP7, RBBP8, RBCK1, RBFA, RBFOX2, RBIS, RBKS, RBM10, RBM12B-AS1, RBM18, RBM19, RBM25, RBM26, RBM26-AS1, RBM27, RBM34, RBM39, RBM4, RBM41,
RBM42, RBM48, RBM4B, RBM7, RBM8A, RBMS2, RBMX2, RBMXL1, RBP5, RBSN, RBX1, RCAN3, RCAN3AS, RCBTB1, RCBTB2, RCC1L, RCCD1, RCE1, RCHY1, RCL1, RCN2, RCOR3, RECQL, REEP3, RELB,
RELCH, RELL1, RELL2, REPS1, RER1, RERE, RETREG1, RETREG3, RETSAT, REV1, REV3L, RFC1, RFC3, RFC4, RFC5, RFFL, RFK, RFNG, RFX5, RFX8, RFXANK, RFXAP, RGP1, RGS1, RGS5,
RHBDD2, RHBDF2, RHOB, RHOBTB3, RHOT2, RHPN1, RHPN1-AS1, RIBC2, RIC8B, RIDA, RIGI, RILP, RIMOC1, RIN3, RING1, RINT1, RIOK1, RIOK2, RIOX1, RIOX2, RLIG1, RMC1, RMDN1, RMI2, RMND1,
RMND5A, RMP64, RMRP, RNASE4, RNASEH1, RNASEH2A, RNASEL, RNF11, RNF113A, RNF115, RNF121, RNF122, RNF123, RNF135, RNF139, RNF141, RNF150, RNF166, RNF169, RNF170, RNF185, RNF187, RNF19B, RNF2, RNF20,
RNF216, RNF217-AS1, RNF25, RNF26, RNF34, RNF38, RNF5P1, RNF6, RNGTT, RNH1, RNLS, RNMT, RNPC3, RNU11, RNU6ATAC, RO60, ROCK1P1, ROCK2, ROMO1, RPA1, RPA2, RPAP1, RPAP2, RPE, RPGR,
RPGRIP1L, RPIA, RPL14, RPL21, RPL21P28, RPL23AP53, RPL23AP7, RPL26, RPL26L1, RPL30, RPL32P3, RPL36AL, RPL4, RPL9, RPLP2, RPP25L, RPP30, RPP40, RPPH1, RPRD1B, RPS12, RPS23, RPS27L, RPS28, RPS2P32,
RPS5, RPS6KA5, RPS6KB1, RPS6KB2, RPS7, RPUSD1, RPUSD3, RRAGA, RRAGC, RRAGD, RRBP1, RRN3, RRN3P2, RRP1, RRP12, RRP15, RRS1, RSAD1, RSF1, RSL24D1, RSPH14, RSPH3, RSPH4A, RSPRY1, RSRC2,
RSU1, RTCA, RTF1, RTL10, RTL6, RTL8A, RTL8C, RTN4IP1, RTN4R, RTP4, RTTN, RUFY1, RUFY2, RUNDC1, RUNX2, RUSC1-AS1, RUSF1, RUVBL1, RUVBL2, RWDD2A, RWDD3, RWDD4, RXYLT1, RYK, S100A4,
S100PBP, S1PR4, SAC3D1, SAMD1, SAMD4B, SAMD9, SAMD9L, SAMM50, SANBR, SAP18, SAP30, SAP30L, SAR1A, SAR1B, SARS2, SASS6, SAT1, SAT2, SAXO2, SAYSD1, SBDS, SC5D, SCAF1, SCAMP1, SCAMP3,
SCAMP4, SCAND2P, SCAP, SCARB1, SCARF1, SCARNA10, SCARNA16, SCARNA17, SCFD1, SCFD2, SCIMP, SCLT1, SCLY, SCN9A, SCNM1, SCRIB, SDCBP2, SDE2, SDF2, SDF2L1, SDHAF4, SDHAP1, SDHAP2, SDHB, SDHD,
SDR39U1, SDS, SDSL, SEC11A, SEC11C, SEC16A, SEC22A, SEC22C, SEC23A, SEC23B, SEC23IP, SEC24A, SEC24C, SEC61A2, SEC61B, SEC61G, SEC62, SEH1L, SEL1L, SELENOF, SELENOI, SELENOK, SELENOM, SELENOO, SELENOP,
SELENOS, SELENOT, SELENOW, SENP1, SENP2, SENP7, SEPHS1, SEPHS2, SEPSECS, SEPTIN11, SEPTIN7, SEPTIN7P2, SEPTIN7P9, SERAC1, SERGEF, SERINC1, SERINC4, SERINC5, SERP1, SERPINI1, SERTAD2, SERTM2, SESN1, SESN3, SESTD1,
SETD3, SETD5, SETD6, SETD7, SETDB1, SF3B2, SF3B4, SF3B5, SFI1, SFR1, SFSWAP, SFT2D1, SFT2D2, SFXN2, SFXN4, SGF29, SGIP1, SGMS2, SGO1, SGO2, SGPL1, SGSM3, SGTB, SH2B1, SH3BGR,
SH3BP4, SH3KBP1, SHC1, SHISA5, SHISAL2A, SHKBP1, SHLD1, SHOC2, SHPK, SHPRH, SHQ1, SHROOM1, SHTN1, SIDT1, SIGLEC10, SIK1, SIK2, SIKE1, SIL1, SIN3B, SIPA1L3, SIRT2, SIRT3, SIRT6, SIX5,
SKA1, SKA3, SKIC3, SKIC8, SKP2, SLA2, SLC10A3, SLC10A7, SLC12A2, SLC12A4, SLC12A9, SLC15A4, SLC16A1, SLC16A5, SLC17A5, SLC18B1, SLC19A2, SLC1A4, SLC20A1, SLC20A2, SLC22A4, SLC22A5, SLC25A12, SLC25A13, SLC25A14,
SLC25A15, SLC25A16, SLC25A19, SLC25A20, SLC25A24, SLC25A28, SLC25A29, SLC25A32, SLC25A33, SLC25A37, SLC25A39, SLC25A40, SLC25A42, SLC25A44, SLC25A46, SLC25A5-AS1, SLC25A51, SLC25A53, SLC25A6, SLC26A2, SLC26A6, SLC27A1, SLC27A4, SLC29A2, SLC2A3,
SLC2A5, SLC30A1, SLC30A6, SLC30A9, SLC31A2, SLC35A1, SLC35A3, SLC35A4, SLC35B2, SLC35B3, SLC35D4, SLC35E2A, SLC35E2B, SLC35E3, SLC35E4, SLC35F5, SLC35G2, SLC36A4, SLC38A10, SLC38A12, SLC38A6, SLC38A7, SLC38A9, SLC39A13, SLC39A6,
SLC39A9, SLC41A1, SLC43A2, SLC44A1, SLC50A1, SLC52A2, SLC5A6, SLC66A1, SLC66A3, SLC67A2, SLC71A1, SLC71A3P, SLC75A1, SLC7A11, SLC7A6OS, SLC9A1, SLC9A3-OT1, SLC9A6, SLC9A9, SLC9B1, SLC9C1, SLC9D1, SLCO3A1, SLCO4A1, SLF1,
SLFN11, SLFN12, SLFN13, SLFN5, SLIRP, SLIRP-OT1, SLTM, SLU7, SLX4, SMAD2, SMAD3, SMAD7, SMAP1, SMARCA4, SMARCD1, SMARCE1, SMC1A, SMC1B, SMC2, SMC3, SMC5, SMC6, SMCO4, SMG6, SMG7,
SMG7-AS1, SMIM11, SMIM13, SMIM14, SMIM15, SMIM26, SMIM29, SMIM8, SMOX, SMPD1, SMPD2, SMPD4, SMTN, SMURF1, SMYD2, SMYD4, SMYD5, SNAI1, SNAP23, SNAP29, SNAP47, SNAPC1, SNAPC2, SNAPC4, SNAPIN,
SND1, SNF8, SNHG10, SNHG11, SNHG4, SNHG7, SNORA13, SNORA14B, SNORA16A, SNORA17A, SNORA21, SNORA26, SNORA33, SNORA44, SNORA50C, SNORA54, SNORA6, SNORA61, SNORA67, SNORA71D, SNORA75, SNORA9, SNORD104, SNORD105, SNORD110,
SNORD111, SNORD15B, SNORD17, SNORD18A, SNORD2, SNORD24, SNORD28, SNORD29, SNORD36B, SNORD42B, SNORD43, SNORD46, SNORD47, SNORD54, SNORD58A, SNORD58C, SNORD60, SNORD62A, SNORD62B, SNORD65, SNORD68, SNORD80, SNORD93, SNORD95, SNRNP200,
SNRNP25, SNRNP27, SNRNP40, SNRNP48, SNRPA, SNRPB2, SNRPC, SNRPE, SNRPG, SNU13, SNUPN, SNX11, SNX13, SNX14, SNX16, SNX24, SNX27, SNX29, SNX32, SNX4, SNX5, SNX6, SOAT2, SOCS1, SOCS4,
SOCS5, SOCS7, SOD1, SOD2, SON, SOS2, SP110, SP140L, SP2, SP4, SPA17, SPACA9, SPAG16, SPAG4, SPAG5, SPAG5-AS1, SPAG7, SPAG8, SPAG9, SPARC, SPATA17, SPATA2, SPATA20, SPATA24, SPATA2L,
SPATA33, SPATA4, SPATA6, SPATA7, SPC24, SPCS2, SPDL1, SPDYC, SPEF2, SPG21, SPHK1, SPICE1, SPIDR, SPIN1, SPIN2B, SPIN4, SPINK4, SPMIP4, SPNS1, SPPL2A, SPPL2B, SPRED1, SPRING1, SPRY2, SPRYD3,
SPRYD4, SPRYD7, SPSB3, SPTA1, SPTAN1, SPTSSA, SQLE, SQOR, SRA1, SRBD1, SREBF1, SREBF2, SREK1, SREK1IP1, SRGAP3, SRM, SRP14, SRP19, SRP54, SRP68, SRP72, SRP9, SRPRA, SRRT, SRSF10,
SRSF5, SRXN1, SSBP1, SSH2, SSH3, SSR1, SSR3, SSR4, SSRP1, SSU72, ST20, ST20-MTHFS, ST3GAL2, ST3GAL5, ST6GAL2, ST7, STAG3L4, STAM2, STAP2, STAR, STARD10, STARD3, STARD4, STARD5, STARD9,
STAT4, STAT6, STAU2, STBD1, STIP1, STK11IP, STK16, STK24, STK25, STK36, STK4, STOM, STOML2, STPG2, STRADA, STRADB, STRIP1, STRN, STRN3, STRN4, STT3A, STX11, STX12, STX18, STX3,
STXBP4, STYXL2, SUCLA2, SUCLG1, SUFU, SUGP2, SUGT1, SUGT1P1, SULT1A2, SULT1B1, SUMF1, SUMF2, SUMO3, SUN1, SUOX, SUPT3H, SUPT4H1, SUPT6H, SUPT7L, SUPV3L1, SURF2, SUV39H1, SUZ12P1, SVBP, SVIL,
SVIP, SWI5, SWSAP1, SWT1, SYAP1, SYDE1, SYDE2, SYMPK, SYNGR1, SYNJ2, SYNJ2BP, SYNJ2BP-COX16, SYS1, SYS1-DBNDD2, SYVN1, SZT2, TAB1, TAB3, TACO1, TADA1, TADA2B, TADA3, TAF1, TAF12, TAF13,
TAF1A, TAF1B, TAF2, TAF3, TAF5, TAF5L, TAF7, TAF9B, TAL1, TAMALIN, TAMM41, TANC1, TAOK1, TARBP2, TARS1, TARS2, TARS3, TASP1, TATDN1, TBC1D10C, TBC1D14, TBC1D15, TBC1D19, TBC1D22A, TBC1D23,
TBC1D24, TBC1D25, TBC1D31, TBC1D32, TBC1D7, TBCC, TBCCD1, TBCE, TBCEL, TBCK, TBL3, TBX6, TCAIM, TCEA1, TCEAL3, TCEAL4, TCEAL8, TCEAL9, TCF25, TCIRG1, TCP1, TCP11L2, TCTN2, TCTN3, TDP2,
TEAD3, TECPR1, TECPR2, TECR, TEDC2, TEFM, TELO2, TEN1, TEN1-CDK3, TENT2, TENT4B, TEP1, TEPSIN, TERC, TERF1, TESK1, TESK2, TET2, TEX10, TEX22, TEX9, TFAM, TFB1M, TFCP2, TFIP11,
TFPT, TFR2, TGFB3, THADA, THAP10, THAP2, THAP3, THAP6, THAP7, THAP7-AS1, THAP8, THBS3, THEM4, THEM6, THG1L, THNSL1, THOC1, THOC6, THOC7, THOP1, THRAP3, THRB, THSD1P1, THUMPD2, THUMPD3,
TIFA, TIGD1, TIGD4, TIGD7, TIMELESS, TIMM10, TIMM10B, TIMM17A, TIMM21, TIMM22, TIMM23, TIMM29, TIMM44, TIMM8B, TIMM9, TIMMDC1, TINF2, TIPIN, TIRAP, TJAP1, TKFC, TLE2, TLE6, TLK2, TLN1,
TLNRD1, TLR1, TLR3, TLR5, TLR6, TLR7, TM2D1, TM2D2, TM4SF19, TM4SF19-DYNLT2B, TM9SF1, TM9SF4, TMA7, TMCC1, TMCO1, TMED2, TMED4, TMED5, TMED8, TMEM101, TMEM106A, TMEM106B, TMEM107, TMEM117, TMEM120B,
TMEM126A, TMEM126B, TMEM128, TMEM131L, TMEM135, TMEM138, TMEM143, TMEM144, TMEM147, TMEM14B, TMEM161A, TMEM161B, TMEM164, TMEM167A, TMEM167B, TMEM168, TMEM17, TMEM170B, TMEM179B, TMEM18, TMEM183A, TMEM183BP, TMEM184B, TMEM184C, TMEM186,
TMEM187, TMEM198B, TMEM203, TMEM208, TMEM209, TMEM214, TMEM219, TMEM220, TMEM223, TMEM234, TMEM248, TMEM256, TMEM256-PLSCR3, TMEM258, TMEM260, TMEM267, TMEM35B, TMEM39A, TMEM41B, TMEM42, TMEM44, TMEM45A, TMEM50A, TMEM50B, TMEM53,
TMEM59, TMEM60, TMEM62, TMEM63B, TMEM64, TMEM67, TMEM68, TMEM80, TMEM86A, TMEM87A, TMEM87B, TMEM8B, TMEM9, TMEM91, TMEM94, TMEM9B, TMPO, TMPPE, TMSB4X, TMTC2, TMTC3, TMX1, TMX2, TMX2-CTNND1, TMX4,
TNFAIP1, TNFSF10, TNFSF13B, TNIK, TNKS2, TNPO1, TNRC6A, TOB2, TOLLIP, TOM1, TOM1L2, TOMM22, TOMM40, TOMM6, TOMM7, TOMM70, TOP2A, TOP2B, TOP3B, TOP6BL, TOPBP1, TOR1A, TOR1B, TOR2A, TOR3A,
TOR4A, TOX4, TP53BP1, TP53BP2, TP53INP2, TP53RK, TPCN1, TPD52, TPD52L2, TPGS1, TPGS2, TPI1, TPK1, TPR, TPRA1, TPRG1L, TPST2, TPT1, TRADD, TRAF1, TRAF2, TRAF3IP2, TRAF3IP2-AS1, TRAF7, TRAIP,
TRAK2, TRAM2, TRANK1, TRAP1, TRAPPC11, TRAPPC13, TRAPPC14, TRAPPC2B, TRAPPC6A, TRAPPC8, TREML2, TRERF1, TRIAP1, TRIB1, TRIM11, TRIM14, TRIM2, TRIM23, TRIM25, TRIM35, TRIM37, TRIM38, TRIM4, TRIM41, TRIM44,
TRIM45, TRIM5, TRIM52, TRIM61, TRIM65, TRIM8, TRIO, TRIP13, TRIP4, TRIP6, TRIR, TRIT1, TRMO, TRMT10A, TRMT10B, TRMT10C, TRMT11, TRMT112, TRMT13, TRMT2B, TRMT44, TRMT5, TRMT6, TRMT61A, TRNAU1AP,
TRNT1, TROAP, TRPC1, TRPM7, TRPT1, TRUB1, TRUB2, TSC1, TSC2, TSEN15, TSEN34, TSG101, TSLIG3C, TSPAN13, TSPAN17, TSPAN2, TSPAN4, TSPYL2, TSPYL4, TSR2, TSR3, TSTD1, TSTD2, TTBK2, TTC1,
TTC14, TTC16, TTC17, TTC21A, TTC21B, TTC23L, TTC27, TTC28-AS1, TTC3, TTC39B, TTC4, TTC41P, TTC5, TTC8, TTC9, TTI1, TTI2, TTK, TTLL12, TTLL3, TTLL4, TTLL5, TTLL7, TTPAL, TUBA1A,
TUBA1B, TUBA1C, TUBB3, TUBB4B, TUBB6, TUBD1, TUBE1, TUBG1, TUBGCP2, TUBGCP3, TUBGCP4, TUBGCP5, TUFM, TUFT1, TUG1, TULP3, TUT4, TUT7, TVP23B, TWF1, TWNK, TXLNA, TXLNG, TXN2, TXNDC11,
TXNDC17, TXNDC2, TXNDC9, TXNL4A, TYK2, TYMS, TYROBP, TYSND1, TYW2, TYW3, U2AF1, U2SURP, UAP1, UBA6, UBAC2-AS1, UBAP1, UBAP2L, UBASH3A, UBB, UBE2D1, UBE2D4, UBE2F, UBE2F-SCLY, UBE2G2, UBE2N,
UBE2Q1, UBE2Q2, UBE2Q2P1, UBE2S, UBE2T, UBE2V1, UBE2Z, UBE3C, UBE4A, UBFD1, UBIAD1, UBL5, UBL7, UBN2, UBQLN4, UBR1, UBR4, UBR7, UBTD2, UBXN1, UBXN2A, UBXN2B, UBXN7, UBXN8, UCHL3,
UCHL5, UCK2, UEVLD, UFC1, UFD1, UFM1, UFSP2, UGDH, UGGT1, ULK3, ULK4, UMODL1, UMPS, UNC13D, UNC45A, UNC50, UNC79, UPF3A, UPF3B, UPP1, UPRT, UQCC1, UQCC2, UQCC5, UQCC6,
UQCR10, UQCR11, UQCRC1, UQCRC2, URB1, URB1-DT, URB2, URGCP, URGCP-MRPS24, USE1, USF1, USF3, USO1, USP10, USP11, USP13, USP18, USP19, USP2, USP21, USP22, USP28, USP3, USP30, USP34,
USP35, USP36, USP37, USP39, USP40, USP42, USP43, USP45, USP46, USP5, USP51, USP53, USP7, USP8, USPL1, UTP14A, UTP20, UTP23, UTP25, UTP3, UTP4, UTP6, UTS2B, UVSSA, UXS1,
UXT, VAMP1, VAMP3, VAMP4, VAMP7, VANGL2, VBP1, VCF2, VCPKMT, VEZT, VHL, VIPAS39, VMA12, VMA22, VNN1, VOPP1, VPS13A, VPS13B, VPS13C, VPS16, VPS18, VPS26A, VPS26B, VPS26C, VPS33A,
VPS33B, VPS35, VPS35L, VPS37C, VPS41, VPS45, VPS4A, VPS4B, VPS50, VPS53, VPS54, VPS8, VPS9D1, VRK3, VTA1, VTI1A, VWA5A, VWA8, WAPL, WARS1, WARS2, WAS, WASF1, WASF2, WASHC5,
WBP11, WBP1L, WDCP, WDFY1, WDFY3, WDFY3-AS2, WDFY4, WDHD1, WDPCP, WDR1, WDR11, WDR12, WDR13, WDR18, WDR19, WDR20, WDR27, WDR3, WDR31, WDR33, WDR35, WDR4, WDR45, WDR45B, WDR49,
WDR5, WDR53, WDR54, WDR55, WDR62, WDR7, WDR70, WDR75, WDR83OS, WDR87, WDR89, WDR91, WDR93, WDSUB1, WDTC1, WFDC3, WHAMMP2, WHAMMP3, WIPF2, WIPI1, WIPI2, WIZ, WNK1, WWOX, XAB2,
XKR8, XPA, XPNPEP1, XPO4, XPO5, XPR1, XRCC1, XRCC2, XRCC4, XRCC6, XRN2, XRRA1, XTBD1, XXYLT1, XYLT2, YAE1, YAF2, YARS1, YES1, YIF1A, YIF1B, YIPF1, YIPF2, YIPF3, YIPF4,
YIPF6, YJU2B, YPEL1, YPEL2, YPEL5, YRDC, YTHDC2, YTHDF1, YTHDF3, YWHAH-AS1, YWHAQ, YY1, YY1AP1, ZAP70, ZBED11, ZBED4, ZBED5, ZBED8, ZBTB10, ZBTB17, ZBTB18, ZBTB20, ZBTB21, ZBTB3, ZBTB39,
ZBTB40, ZBTB41, ZBTB42, ZBTB44, ZBTB45, ZBTB5, ZBTB6, ZBTB7B, ZC3H10, ZC3H15, ZC3H18, ZC3H6, ZC3H7A, ZC3H8, ZCCHC10, ZCCHC17, ZCCHC24, ZCCHC4, ZCCHC7, ZCCHC8, ZCCHC9, ZDHHC1, ZDHHC12, ZDHHC13, ZDHHC14,
ZDHHC15, ZDHHC16, ZDHHC17, ZDHHC21, ZDHHC24, ZDHHC4, ZDHHC6, ZEB1, ZER1, ZFAND1, ZFAND2A, ZFAND2B, ZFAND3, ZFAND4, ZFAT, ZFC3H1, ZFP28, ZFP3, ZFP30, ZFP41, ZFP62, ZFP64, ZFP69B, ZFP82, ZFP90,
ZFPL1, ZFYVE16, ZFYVE26, ZFYVE9, ZGPAT, ZGRF1, ZHX1-C8orf76, ZIK1, ZKSCAN2, ZKSCAN4, ZKSCAN7, ZKSCAN8, ZMAT3, ZMAT5, ZMIZ2, ZMPSTE24, ZMYM1, ZMYM2, ZMYND12, ZMYND8, ZNF10, ZNF101, ZNF107, ZNF112, ZNF114,
ZNF12, ZNF121, ZNF132, ZNF133, ZNF134, ZNF135, ZNF138, ZNF14, ZNF141, ZNF142, ZNF143, ZNF148, ZNF154, ZNF155, ZNF160, ZNF165, ZNF17, ZNF174, ZNF18, ZNF180, ZNF181, ZNF189, ZNF195, ZNF2, ZNF20,
ZNF202, ZNF204P, ZNF211, ZNF213, ZNF215, ZNF22, ZNF22-AS1, ZNF221, ZNF222, ZNF223, ZNF225, ZNF226, ZNF229, ZNF23, ZNF230, ZNF233, ZNF234, ZNF235, ZNF248, ZNF25, ZNF250, ZNF251, ZNF252P-AS1, ZNF256, ZNF257,
ZNF26, ZNF260, ZNF263, ZNF264, ZNF266, ZNF268, ZNF271P, ZNF274, ZNF276, ZNF277, ZNF281, ZNF283, ZNF284, ZNF292, ZNF3, ZNF300, ZNF302, ZNF317, ZNF32, ZNF321P, ZNF322, ZNF324, ZNF324B, ZNF329, ZNF331,
ZNF333, ZNF335, ZNF337, ZNF33A, ZNF33B, ZNF341, ZNF343, ZNF346, ZNF35, ZNF350, ZNF354B, ZNF354C, ZNF358, ZNF37A, ZNF37BP, ZNF382, ZNF398, ZNF408, ZNF410, ZNF414, ZNF416, ZNF417, ZNF420, ZNF426, ZNF429,
ZNF43, ZNF430, ZNF432, ZNF433, ZNF436, ZNF438, ZNF440, ZNF442, ZNF444, ZNF446, ZNF451, ZNF461, ZNF468, ZNF470, ZNF471, ZNF480, ZNF484, ZNF486, ZNF487, ZNF490, ZNF491, ZNF492, ZNF493, ZNF496, ZNF501,
ZNF502, ZNF503, ZNF506, ZNF510, ZNF511, ZNF512, ZNF513, ZNF517, ZNF519, ZNF525, ZNF526, ZNF527, ZNF528, ZNF529, ZNF540, ZNF544, ZNF546, ZNF547, ZNF548, ZNF551, ZNF552, ZNF554, ZNF555, ZNF557, ZNF559-ZNF177,
ZNF561, ZNF562, ZNF564, ZNF565, ZNF566, ZNF568, ZNF571, ZNF572, ZNF573, ZNF576, ZNF577, ZNF579, ZNF582, ZNF584, ZNF585A, ZNF586, ZNF589, ZNF593, ZNF594, ZNF596, ZNF597, ZNF599, ZNF600, ZNF605, ZNF607,
ZNF610, ZNF611, ZNF613, ZNF614, ZNF615, ZNF620, ZNF621, ZNF622, ZNF623, ZNF624, ZNF626, ZNF627, ZNF628, ZNF629, ZNF630, ZNF639, ZNF641, ZNF644, ZNF649, ZNF653, ZNF655, ZNF660, ZNF664, ZNF664-RFLNA, ZNF667,
ZNF669, ZNF670, ZNF670-ZNF695, ZNF671, ZNF674, ZNF677, ZNF680, ZNF681, ZNF682, ZNF689, ZNF691, ZNF697, ZNF7, ZNF70, ZNF700, ZNF701, ZNF702P, ZNF707, ZNF71, ZNF710, ZNF714, ZNF717, ZNF721, ZNF726, ZNF727,
ZNF738, ZNF74, ZNF740, ZNF746, ZNF747, ZNF75A, ZNF76, ZNF761, ZNF763, ZNF764, ZNF765, ZNF767P, ZNF771, ZNF772, ZNF773, ZNF775, ZNF778, ZNF780A, ZNF780B, ZNF781, ZNF782, ZNF783, ZNF784, ZNF785, ZNF786,
ZNF789, ZNF79, ZNF791, ZNF793, ZNF8, ZNF800, ZNF808, ZNF81, ZNF813, ZNF814, ZNF815P, ZNF816, ZNF816-ZNF321P, ZNF823, ZNF829, ZNF83, ZNF830, ZNF836, ZNF837, ZNF84, ZNF841, ZNF845, ZNF846, ZNF85, ZNF862,
ZNF875, ZNF879, ZNF880, ZNF93, ZNHIT3, ZNRF2P1, ZRANB3, ZSCAN12, ZSCAN22, ZSCAN23, ZSCAN25, ZSCAN26, ZSCAN30, ZSCAN31, ZSCAN32, ZSWIM1, ZSWIM2, ZSWIM3, ZSWIM4, ZW10, ZWINT, ZXDA, ZXDC, ZZZ3
